Organism: Homo sapiens
Source: ChEA3 tissue library, skin
Content: genes co-expressed with the factor in samples of this tissue

Co-expressed genes (300):
CTD-2063L20.1, ANGPT4, RP11-407P2.1, EEF1GP1, RP11-553P9.1, NR1I3, DPYSL2, EEF1A1P14, LYL1, AC018738.2, RP11-9D8.1, RP11-288E14.2, TMEM263, ACTBP7, EEF1A1P26, RP11-439L8.2, EEF1A1P8, LILRA2, RP11-234B24.6, SAR1A, RP11-169K16.8, RP11-428J1.2, EEF1A1P22, RPS18P13, AC017079.4,
CTD-2008P7.5, HNRNPA1P18, EEF1A1P38, FTLP3, EEF1A1P28, RP1-228H13.1, CTA-268H5.9, RP11-73B8.1, RPL13AP23, SLC25A5P4, ACTG1P11, ACTG1P2, ZDHHC8BP, ANXA2P3, RPS23P3, IFITM2, EEF1A1P42, RP11-320P11.1, EEF1A1P29, RPS3P6, RP11-247I13.3, RPS16P9, CTD-2542C24.2, MARCKSL1P2, NBPF17P,
EEF1A1P2, RP11-106M7.4, RPL15P18, PPIL4, RPL21P111, RP11-85G20.2, NPM1P6, BCL2L15, FKBP1C, RP11-762I7.5, MAST3, FNIP1, IFITM8P, AP000797.1, GAPDHP70, PSME2P2, RP11-566K19.12, NPFFR2, RP11-378G13.2, CTC-543D15.1, SEC22B, RP1-140J1.4, GAPDHP69, HSP90AA6P, CTD-2299E8.1,
AL354828.1, CTD-2301A4.3, ANXA2P2, NMBR, RP3-522P13.1, RP11-267J23.1, GAPDHP20, SPCS2P4, IL12B, HNRNPA1P6, FTLP2, RP1-72A23.3, SLA2, RP11-175P19.2, PPP2R5C, GAPDHP38, CFAP97D1, BRAFP1, EEF1GP5, CTD-2267D19.4, RPL36AP41, PTEN, CDK7P1, DNAJC22, OSTC,
ATP5PBP3, CYP3A43, GAPDHP72, AC006386.1, AC012005.1, RPL7P47, RP11-460G11.2, PSMC1P12, CTD-2515H24.1, MRPL15P1, RPL7P56, RP11-428G5.7, CHP1, BICC1, EEF1A1P25, RPS18P12, RPL21P127, KCNA7, RPSAP53, RP11-548N1.1, CTTN, RP5-988G15.1, LRTM1, PHKG1, NMUR1,
WBP2NL, RP11-389O22.4, EEF1A1P19, GAPDHP71, TMSB4XP4, EEF1A1P36, RP11-500M8.7, GLRXP3, PGA3, MKRN9P, GTF2IP14, TLR10, NDUFV2P1, RP5-1118D24.2, RPSAP3, NPM1P51, NPM1P48, UNGP1, ADRA1A, MTND4P30, FBXO4, KCTD19, RP11-69L16.5, RP11-420C9.1, AC018463.5,
RPL15P2, RP11-229P13.2, ARID5B, XAGE5, RP11-641C17.3, RGPD4, RP11-75L1.2, RP11-745O10.4, RP11-100N21.1, RNASEK-C17orf49, RPL21P7, RPL3P7, RP11-340I6.5, GAPDHP65, FOS, PIP4K2A, CACUL1, AC009967.3, TMPRSS11BNL, PPP1CB, BOLL, SCN11A, RPL7P8, RPL3P3, ANXA2P1,
EEF1A1P9, CTC-260F20.3, FKBP7, RPS4Y2, MAP1LC3B2, RP11-611O2.3, EEF1A1P27, NPM1P42, FABP3, ATP6V0D2, RP11-977G19.10, TMEM191C, DMBT1L1, ARSG, ONECUT3, RP11-310N16.1, RPSAP2, RP5-1119A7.11, GAPDHP21, MTCO3P21, SVOP, RP11-567O18.1, RPL7P33, GP2, CIROZ,
TLK1, RP13-93L13.2, AC016582.2, SUGT1P3, RPL3P8, AC016712.1, CAPZA1, AP006285.1, AP006285.2, PRXL2C, SLC25A5P1, EXOC3L2, RPL10P1, INSL6, IAH1, RPL7P37, MINAR2, FAM86EP, RP11-56P9.10, AIMP1P1, NPM1P23, SNX5P1, NPM1P21, FOXL2NB, RPS2P48,
RP11-398A8.1, RP11-478H16.1, GAPDHP76, HNRNPA1P69, RPL5P25, KIAA1586, C6orf163, RAP2B, RPS12P24, ENPP2, GCNT4, DGKB, MDS2, DEMA1, IFT56, AC005281.1, RPL3P10, SNTG1, TTC39C, RP11-331F4.1, MTCO1P25, AC019109.1, UNC45B, SRP14, RPS6P20,
RP11-254A17.1, RPL13AP6, AC079834.1, TTC16, NAP1L6P, AC006445.7, AC010886.2, RP1-128O3.5, RP11-146N23.1, OTUD6A, RP11-26H16.1, RP11-889L3.1, SLC25A41, Z97634.3, PCNAP3, ZNF385C, RP11-113D6.10, RPL5P27, EIF4A1P1, RPL4P1, RP11-113A11.1, RP11-561B11.1, RP11-302I18.1, RPS5P7, PPIAP11,
CAMK2D, RP11-344P13.3, RP11-809N15.3, RP11-11C20.1, ST8SIA5, TSPYL1, RP1-101G11.2, MTCO1P53, RPL3P1, XKR5, YWHAQP5, SNRPFP1, RP11-483G21.3, GAPDHP40, RPL3P12, RPL21P129, MYT1L, TMEM78, CNBD2, RP11-118F2.2, PSMC1P2, PRSS40A, GLRA3, PSMD10, FDPSP4

Transcription factor: PAX4 (paired box 4)
